19218430-TableS3
Homo sapiens, Harmonizome dataset GeneSigDB Published Gene Signatures

Study: PMID:19218430
Link: http://genesigdb.org/genesigdb/signaturedetail.jsp?signatureId=19218430-TableS3
Set type: PubMedID
Association: gene-PubMedID associations by PubMedID of publication reporting gene signature
Measurement: association by data aggregation

Genes (2846):
ABAT, ABCA5, ABCB1, ABCG1, ABHD13, ABHD17B, ABHD2, ABHD3, ABHD6, ABI1, ABI2, ABI3BP, ABLIM1, ABR, ABRAXAS1, ABRAXAS2, ABTB1, ABTB3, ACAA1, ACAA2, ACACA, ACACB, ACAP3, ACBD6, ACLY,
ACOX2, ACOX3, ACP1, ACP5, ACSL3, ACSM3, ACTA2, ACTN4, ACTR3, ACY3, ADAM10, ADAM28, ADAP2, ADCK2, ADD1, ADGRE2, ADGRE5, ADGRG5, ADGRG6, ADGRL1, ADORA2B, ADRA2A, ADRB2, ADSS1, ADSS2,
AEBP2, AFDN, AFF1, AFG2B, AGAP5, AGER, AGO3, AGO4, AGPS, AHCYL1, AHNAK, AIG1, AJUBA, AK1, AK3, AK5, AKAP1, AKAP13, AKAP17A, AKAP19, AKAP7, AKAP8L, AKIP1, AKIRIN2, AKR1C2,
AKR1C3, AKR7A3, AKT3, ALAS1, ALDH1A1, ALDH2, ALDH5A1, ALDH6A1, ALDH7A1, ALOX5, ALOX5AP, ALS2, AMD1, AMFR, AMMECR1, AMN1, AMOTL1, AMT, ANAPC13, ANAPC16, ANGEL2, ANGPT1, ANKLE2, ANKRD12, ANKRD13D,
ANKRD23, ANKRD28, ANKRD37, ANKRD39, ANKRD44, ANLN, ANO6, ANP32A, ANP32B, ANXA11, ANXA2, ANXA2P2, ANXA5, AP1G1, AP1G2, AP2A1, AP3M2, AP3S1, APAF1, APBA2, APBA3, APC2, APIP, APLN, APOBEC3G,
APOBR, APOL2, APOL4, APP, APPBP2, APPL2, ARAF, ARAP1, AREG, ARF1, ARF3, ARFGAP1, ARFGEF1, ARFGEF2, ARG2, ARHGAP18, ARHGAP21, ARHGAP26, ARHGAP27, ARHGAP32, ARHGAP5, ARHGAP6, ARHGEF1, ARHGEF10L, ARHGEF12,
ARHGEF17, ARHGEF18, ARHGEF40, ARHGEF7, ARID1A, ARID1B, ARID2, ARID4B, ARIH1, ARIH2, ARK2C, ARK2N, ARL1, ARL5A, ARL6IP1, ARL6IP4, ARL6IP5, ARL6IP6, ARL8B, ARL9, ARLN, ARMC7, ARMC8, ARMCX1, ARMCX2,
ARMCX5, ARMH3, ARNT, ARPC1A, ARPC1B, ARPC2, ARPC4-TTLL3, ARRDC1, ARRDC1-AS1, ARRDC4, ASB9, ASNS, ASPM, ASXL1, ATAD2, ATAD2B, ATAD3B, ATF3, ATF5, ATF7, ATG13, ATG2A, ATG5, ATG7, ATOX1,
ATP11A, ATP13A2, ATP2A3, ATP2C1, ATP5PF, ATP6AP1, ATP6V0E1, ATP6V1A, ATP6V1B2, ATP9A, ATP9B, ATPAF1, ATPAF2, ATXN1, ATXN2L, ATXN3, ATXN7L1, ATXN7L3B, AUNIP, AVL9, AXIN1, B2M, B3GALT4, B3GNT5, B3GNT8,
B4GALT5, B4GALT6, BAD, BAG3, BAG5, BAHCC1, BASP1, BAZ1A, BAZ2B, BBIP1, BCAS2, BCKDHA, BCL2, BCL2L1, BCL2L13, BCL2L14, BCL3, BCL9L, BCLAF1, BCOR, BCORL1, BCRP2, BDP1, BECN1, BEND4,
BEND7, BEX1, BEX2, BEX3, BEX4, BEX5, BGLAP, BICD1, BICD2, BID, BIN1, BIRC3, BLNK, BLTP2, BLTP3A, BLTP3B, BLVRA, BMAL1, BMF, BMP1, BMP2K, BMPR2, BNIP1, BNIP3, BOLA1,
BOLA2, BRD3OS, BRF2, BRMS1, BRWD1, BSPRY, BST2, BTBD18, BTBD7, BTG2, BTN2A1, C10orf95, C11ORF48, C11orf71, C17orf58, C1GALT1C1, C1orf198, C1orf21, C1orf50, C1orf52, C1orf56, C2CD2L, C3AR1, C4orf46, C6orf120,
C6orf163, C6orf62, C6orf89, C8orf76, C9orf152, C9orf72, C9orf85, CABLES1, CACHD1, CACTIN, CACUL1, CACYBP, CALCOCO2, CALHM2, CALM1, CALML4, CALR, CAMLG, CAMTA1, CAND2, CANX, CAP1, CAPN15, CAPN7, CAPRIN1,
CAPS, CAPZA1, CAPZB, CARMIL2, CARNMT1, CARS1, CARS2, CASP1, CASP4, CASP8AP2, CASR, CAT, CAVIN1, CBFB, CBR1, CBR3, CBX1, CBX3, CC2D1B, CCDC102A, CCDC126, CCDC14, CCDC171, CCDC25, CCDC34,
CCDC47, CCL25, CCL28, CCNA1, CCNB1, CCNB1IP1, CCNC, CCND2, CCND3, CCNG2, CCNT1, CCNT2, CCR1, CCR7, CCRL2, CD109, CD164, CD180, CD1C, CD244, CD276, CD300A, CD33, CD3D, CD44,
CD47, CD55, CD59, CD63, CD69, CD86, CD93, CD96, CD99, CDC14B, CDC42, CDC42BPA, CDC42SE1, CDC50A, CDC5L, CDCA7L, CDH2, CDH4, CDK10, CDK11A, CDK12, CDK13, CDK16, CDK17, CDK19,
CDK5RAP2, CDKAL1, CDKN2AIP, CDR2, CDYL, CEACAM4, CELF2, CENPA, CENPBD1P, CENPF, CENPH, CEP104, CEP126, CEP128, CEP152, CEP162, CEP20, CEP350, CEP57L1, CEP68, CEP70, CEP85L, CEP95, CEPT1, CERS6,
CERT1, CFAP119, CFAP20, CFAP263, CFAP97, CFD, CFH, CFHR1, CFP, CGGBP1, CHD4, CHEK1, CHFR, CHIC2, CHMP2B, CHMP4C, CHMP5, CHRAC1, CHRDL1, CHST13, CHST15, CHST2, CIB1, CIBAR1, CIITA,
CIP2A, CISD1, CIZ1, CKAP2, CKLF-CMTM1, CLASP2, CLCC1, CLCN3, CLDN10, CLEC14A, CLEC16A, CLEC2D, CLEC4A, CLGN, CLK4, CLMB, CLMN, CLN8, CLTB, CLU, CMC4, CMTM3, CMTM7, CNKSR1, CNKSR3,
CNNM2, CNOT8, CNPY3, CNTLN, COA1, COBL, COBLL1, COG5, COL11A2, COL5A1, COMMD8, COP1, COPB1, COPG2, COPS2, COPS8, COQ3, COQ7, COQ9, COX17, COX19, COX5B, CPD, CPED1, CPM,
CPNE3, CPNE8, CPSF2, CPSF6, CPXM2, CRACD, CREB1, CREM, CRHBP, CRISPLD1, CRLF2, CRTAM, CRTC3, CRYBB2P1, CRYBG3, CRYGD, CSF1R, CSF2RA, CSF3R, CSGALNACT1, CSGALNACT2, CSNK1G1, CSNK2A1, CSRNP1, CSTF2T,
CSTPP1, CTBP2, CTC1, CTDSPL2, CTNNA1, CTNS, CTSA, CTSB, CTSC, CTSF, CTSH, CTSS, CTSZ, CUL4A, CUL4B, CUL7, CX3CR1, CXCL2, CXCL3, CXCR4, CXorf38, CXorf65, CYB5B, CYBB, CYCS,
CYLC1, CYLD, CYP4V2, CYRIA, CYRIB, CYTH4, CYTL1, CYYR1, DAB2, DACH1, DAXX, DAZAP2, DBI, DBNDD2, DBNL, DCAF1, DCAF15, DCAF5, DCAF7, DCBLD2, DCLRE1B, DCLRE1C, DCN, DCP1A, DCPH1,
DCTN5, DCUN1D2, DDAH1, DDHD1, DDR1, DDX19A, DDX28, DDX52, DDX60, DECR1, DEF8, DEK, DELE1, DENND11, DENND3, DENND4A, DENND6B, DEPP1, DERL1, DERL3, DESI1, DGCR8, DGKD, DHCR24, DHRS3,
DHRS7, DHTKD1, DHX29, DHX30, DIAPH1, DIMT1, DISC1, DLAT, DLC1, DLEU2, DLG3, DLGAP5, DLK1, DLL4, DLST, DMAC2, DNAAF11, DNAAF4, DNAJB12, DNAJB6, DNAJB9, DNAJC1, DNAJC11, DNAJC16, DNAJC19,
DNAJC2, DNAJC21, DNAJC6, DNAJC7, DNAJC9, DNASE1L1, DNMBP, DNPEP, DNPH1, DOCK1, DOCK10, DOCK4, DOCK6, DOCK8, DOCK9, DOK2, DOK3, DOLK, DPAGT1, DPEP2, DPH1, DPH5, DPP3, DPP9, DPPA4,
DPY19L2P2, DPYSL2, DR1, DRAM2, DRAP1, DRC8, DRG2, DSG2, DST, DTD1, DTNA, DTX3, DUS2, DUSP10, DUSP14, DUSP2, DUSP6, DUT, DVL3, DYNC1I1, DYNC1LI2, DYNLT3, DYRK2, E2F7, EBF3,
ECD, ECHDC1, ECM1, ECRG4, EDEM1, EEF1A1, EEF1B2P3, EEF1D, EEIG2, EFCAB14, EFHC1, EFHC2, EFHD2, EFNB2, EFR3A, EGLN1, EGR3, EHBP1, EHD1, EHD2, EIF1AX, EIF2B5, EIF2D, EIF3A, EIF3L,
EIF5, EIF5AL1, EIF5B, ELF1, ELF2, ELF3, ELOVL1, ELOVL5, ELOVL6, ELOVL7, EMC1, EMCN, EML6, EMP1, ENDOV, ENO2, ENPP4, ENPP5, ENTPD4, ENTPD6, ENTREP3, EPB41L2, EPB41L3, EPB41L4A, EPB41L4A-AS1,
EPDR1, EPG5, EPHB2, EPHB3, EPOR, EPS15, EPS15L1, EPS8L1, ERC1, EREG, ERG, ERP27, ERP44, ESD, ESRRA, ESS2, ESYT2, ETNK1, ETS2, EXOC4, EXOC7, EXOSC10, EXOSC4, EZR, F11R,
F2R, F2RL1, F8A3, FAAP20, FAHD2A, FAM107B, FAM114A2, FAM117A, FAM120B, FAM124B, FAM131A, FAM131B, FAM161A, FAM168B, FAM171A1, FAM171B, FAM174A, FAM174B, FAM221A, FAM234B, FAM241A, FAM3A, FAM3C, FAM53B, FAM76B,
FAM78A, FAM81B, FAM8A1, FANCD2, FANCF, FANCM, FARSA, FASTKD1, FAT4, FBL, FBLN7, FBN1, FBP1, FBRSL1, FBXL17, FBXL20, FBXO11, FBXO38, FBXO41, FBXW2, FBXW7, FCER1A, FCER1G, FCGR1A, FCHSD1,
FDFT1, FER, FERMT1, FERMT3, FGD3, FGD5, FGR, FHL1, FHL2, FKBP15, FKBP9P1, FLAD1, FLNA, FLNB, FLVCR1, FLYWCH1, FMNL1, FMNL2, FMO5, FMR1, FNBP1, FNDC3B, FNIP1, FNIP2, FNTA,
FOSB, FOSL2, FOXA3, FOXO1, FOXO3, FRA10AC1, FRAT1, FREM1, FRMD6, FRS3, FSCN1, FSD1L, FSTL1, FSTL3, FTH1P5, FTO, FUBP1, FUT4, FXR2, FYB1, FYN, FYRD1, FYTTD1, FZD1, FZD2,
FZD6, G2E3, GABPB1, GADD45GIP1, GAK, GALK2, GALM, GALNT1, GALNT10, GANAB, GANC, GART, GAS2L1, GAS2L3, GAS5, GAS7, GATA2, GATA3, GATAD2A, GATM, GBA2, GBF1, GBP1, GBP2, GCNT2,
GCSH, GDPD5, GFI1, GFOD2, GFPT1, GGA2, GGT1, GGTA1P, GH1, GHITM, GHRL, GID4, GIMAP6, GIPC2, GIT2, GK, GK5, GKAP1, GLCCI1, GLIPR1, GLIPR2, GLO1, GLRX2, GLUL, GM2A,
GMDS, GMEB2, GMFB, GMIP, GNA11, GNAI3, GNAQ, GNB1, GNB5, GNL3L, GOLGA1, GOLGA7B, GOLPH3L, GOSR2, GPAT4, GPATCH1, GPATCH11, GPBP1, GPC5, GPCPD1, GPHN, GPM6B, GPN3, GPR107, GPR162,
GPR171, GPR180, GPR55, GPR68, GPRASP1, GPRASP2, GPRASP3, GPSM2, GPSM3, GPT2, GPX1P1, GRAMD2A, GRAP, GRB10, GRHPR, GRIPAP1, GRPEL1, GRSF1, GSE1, GSN, GSTK1, GSTM3, GSTM5, GSTO2, GTF2I,
GTPBP1, GTSF1L, GUCY1B1, GYG1, GYPA, H1-10, H2AC16, H2AC17, H2AC25, H2AZ2, H2BC12, H2BC3, H2BC5, H2BC7, H2BC9, H3-3B, H3C2, H4C3, H4C5, H4C8, HABP4, HACE1, HADH, HAPSTR1, HAUS5,
HAVCR2, HBA1, HBP1, HBS1L, HCCS, HCG4, HCN3, HCST, HDAC10, HDAC4, HDDC3, HDLBP, HECA, HECTD3, HEG1, HEMGN, HEMK2, HERC1, HERC5, HES2, HFM1, HGF, HIC2, HILPDA, HINT1,
HIP1, HIPK2, HIVEP3, HK2, HLA-DQA1, HLF, HLX, HM13, HMGA2, HMGB1, HMGB2, HMGB3, HMGCL, HMGN1P26, HMGN3, HMGN5, HMGXB3, HMGXB4, HMMR, HNRNPA1, HNRNPA3, HNRNPD, HNRNPDL, HNRNPH3, HNRNPL,
HNRNPLL, HNRNPR, HNRNPU, HNRNPUL2, HOOK3, HOXA11-AS, HP1BP3, HPF1, HPS1, HPS6, HSD17B12, HSD17B7, HSF5, HSP90AB1, HSPB1, HSPBAP1, HSPD1, HTR1F, HUS1, HYPK, ICAM3, ICOSLG, IDE, IDH1, IDH3A,
IDI1, IER3IP1, IFFO2, IFI30, IFNAR1, IFNGR1, IGF1R, IGF2BP2, IGHD, IGHV4-34, IGHV4-61, IGLC2, IKBKE, IKBKG, IKZF4, IL10RA, IL11RA, IL12RB2, IL13RA1, IL15, IL15RA, IL17D, IL1RAP, IL27RA, IL2RA,
IL2RG, IL3RA, IL6ST, IL9RP3, IMMP1L, IMPDH1, INF2, ING1, ING3, INIP, INKA1, INSL3, INSR, INTS5, IPO11, IPO13, IPO5, IPO7, IPO8, IQGAP1, IQGAP2, IRAK3, IRF2, IRF2BP2, IRF7,
IRX3, ISCA1, ISG15, ISY1, ISYNA1, ITCH, ITFG1, ITFG2, ITGA4, ITGA6, ITGA9, ITGAL, ITGAX, ITGB2, ITM2A, ITPKB, ITPR2, ITSN2, IVNS1ABP, JADE1, JADE2, JAM2, JAM3, JCAD, JCHAIN,
JDP2, JMJD1C, JMJD6, JMY, JPT2, JUN, JUP, KANK1, KANK2, KANSL1, KAT14, KAT5, KAT6B, KATNIP, KAZN, KCNAB2, KCNQ1, KCTD13, KCTD21, KCTD5, KDELR2, KDELR3, KDM4B, KDM5A, KDM5B,
KDM6A, KDSR, KHDRBS1, KHDRBS3, KHNYN, KIAA0232, KIAA0513, KIAA1143, KIAA2013, KIF14, KIF17, KIF20A, KIF3C, KIFC2, KLC1, KLC3, KLF12, KLF16, KLF4, KLF5, KLF6, KLHDC10, KLHDC8B, KLHL15, KLHL17,
KLHL20, KLHL22, KLHL23, KLHL24, KLHL3, KLHL5, KLHL6, KLK4, KMT2A, KMT5B, KNDC1, KNL1, KNOP1, KPNA1, KPTN, KRT10-AS1, KXD1, L3HYPDH, LACTB, LAMP1, LAMTOR2, LANCL1, LAPTM4A, LAPTM4B, LAPTM5,
LARP1B, LARS1, LARS2, LCK, LCN12, LCP2, LDB1, LDHB, LDLRAD4, LDOC1, LEPROTL1, LETM1, LGALS1, LGALS9, LHX6, LILRA1, LILRA2, LILRB2, LIMA1, LIMCH1, LIMK2, LIMS1, LIN37, LINC00324, LINC01590,
LINC02913, LINC03040, LINS1, LITAF, LLGL1, LMNA, LNPEP, LNX1, LONP2, LOX, LOXL4, LPAR5, LPCAT2, LPCAT3, LPCAT4, LPP, LPXN, LRATD2, LRBA, LRCH2, LRCH3, LRP10, LRP8, LRRC37A3, LRRC49,
LRRC58, LRRC8C, LRRCC1, LRRFIP1, LRRFIP2, LRRK1, LRRN1, LRRN2, LSM1, LSM10, LSM12, LSM5, LSP1, LSS, LTA4H, LTB4R, LTBP1, LTO1, LUC7L, LUZP1, LXN, LY86, LY9, LY96, LYRM7,
LZTR1, MACF1, MACO1, MAD2L1BP, MADD, MAFF, MAFG, MAGED2, MAGEH1, MAGI2, MALRD1, MAMDC2, MAML2, MAN1A2, MAN1C1, MAN2C1, MANEAL, MAP1LC3B2, MAP2K3, MAP3K13, MAP3K4, MAP4, MAP9, MAPK13, MAPK14,
MAPK1IP1L, MAPK8, MAPK8IP3, MAPKAP1, MAPKAPK3, MARCHF7, MAST4, MASTL, MAT2A, MATR3, MAU2, MAZ, MB21D2, MBD1, MBD4, MBD6, MBNL3, MCF2L, MCL1, MCM8, MCRS1, MCUB, MDFIC, MDK, MDN1,
ME3, MECOM, MED13, MED13L, MED14, MED16, MED19, MED20, MED22, MED27, MED28, MED6, MED8, MEF2A, MEF2D, MEG3, MEIS1, METAP2, METRNL, METTL25B, METTL26, MEX3D, MFAP2, MFAP3L, MFF,
MFN1, MFSD12, MGAT5, MGRN1, MIA2, MIAT, MIB1, MIB2, MICAL2, MICB, MICOS10P1, MICU3, MID1IP1, MIDEAS, MIER1, MIER2, MILR1, MIMS2, MINDY3, MIPOL1, MIR103A2, MIR3187, MIR497, MIR601, MIR671,
MIR99AHG, MIS18A, MKI67, MKKS, MKNK1, MKRN2, MLLT10, MLLT3, MLLT6, MLX, MLYCD, MMAB, MMRN1, MNS1, MOAP1, MOB1A, MOB3A, MOB3B, MON1B, MON2, MORF4L2, MPDZ, MPHOSPH6, MPL, MPP7,
MPPE1, MPPED2, MR1, MREG, MRFAP1, MRM2, MRO, MROH1, MRPL17, MRPL30, MRPL33, MRPL4, MRPL45, MRPL51, MRPL55, MRPS12, MRPS14, MRPS5, MRRF, MRS2, MRTFA, MS4A6A, MS4A7, MSI2, MSMO1,
MSRA, MSRB3, MSTO1, MT1P3, MTDH, MTERF1, MTERF2, MTERF3, MTERF4, MTF2, MTFR1, MTFR2, MTHFD2L, MTIF3, MTMR1, MTMR14, MTMR6, MTRFR, MTSS1, MTURN, MTX3, MUS81, MVB12A, MVB12B, MX2,
MXD4, MXI1, MXRA7, MYB, MYCBP2, MYCN, MYCT1, MYD88, MYEF2, MYH9, MYL12B, MYL4, MYL6, MYLIP, MYO15B, MYO1F, MYO5A, MYO5C, MYO9B, MYOZ3, MYPOP, MZT1, N4BP2L1, N4BP2L2, NAA40,
NAA50, NAB1, NACA, NACC1, NADK, NAE1, NAF1, NAMPT, NAP1L2, NAP1L3, NAP1L5, NAPA, NAV1, NBAS, NBEA, NBL1, NBPF15, NBPF3, NBR1, NCALD, NCAPH2, NCBP1, NCBP2, NCF2, NCK2,
NCKAP1, NCKAP5L, NCKIPSD, NCLN, NCOA1, NCOA2, NCOA5, NCOA7, NCOR1, NDE1, NDN, NDOR1, NDRG1, NDUFA11, NDUFA5, NDUFB7, NDUFS5, NEDD1, NEDD4, NEDD9, NEFH, NEIL1, NEK2, NEK6, NENF,
NETO2, NEURL4, NEXN, NF1, NFATC1, NFATC2, NFATC2IP, NFE2L1, NFIA, NFIB, NFIL3, NFIX, NFKBIB, NFKBIE, NFKBIZ, NFYA, NFYB, NFYC, NHSL1, NIBAN1, NIBAN2, NIN, NIP7, NIPSNAP1, NKAIN2,
NKG7, NKX3-1, NLRC3, NLRP2, NLRP3, NMD3, NMNAT3, NMT2, NOC4L, NOL3, NOLC1, NOP14-AS1, NOP53, NOXA1, NPC1, NPEPPS, NPHP4, NPR3, NPTN, NQO1, NR1D2, NR2C1, NR2C2, NR3C1, NR3C2,
NR4A1, NR4A2, NR4A3, NRARP, NRG3, NRIP1, NRXN2, NSA2, NSD1, NSD2, NSD3, NSF, NSFL1C, NSMAF, NSUN3, NSUN4, NSUN7, NT5C2, NT5C3B, NT5DC1, NTAN1, NTPCR, NUB1, NUCKS1, NUDCD3,
NUDT11, NUDT16, NUDT16L1, NUDT4, NUDT5, NUDT6, NUFIP2, NUP160, NUP214, NUP98, NXT2, OAT, OAZ2, OBSL1, ODF2L, OGDH, OGFOD3, OLFML2A, OLIG1, OPTN, ORAI2, ORC5, OS9, OSBPL11, OSBPL2,
OSBPL3, OSBPL5, OSTF1, OTUD5, OTULIN, OXCT1, P2RY14, P4HA1, PABIR1, PABIR2, PABIR3, PACSIN2, PAFAH1B1, PAFAH2, PAG1, PAGR1, PAK1, PALLD, PALS1, PALS2, PAM16, PANK1, PANK4, PAPLN, PAPOLA,
PAQR3, PAQR7, PARD3, PARD3B, PARP11, PARP16, PARP3, PARP6, PARP8, PARVB, PARVG, PATJ, PATL1, PAWR, PAX8, PAXBP1, PAXX, PBK, PBRM1, PBX1, PBX2, PBXIP1, PCBD2, PCDH9, PCGF2,
PCGF5, PCNP, PCNX4, PCSK5, PCYT1A, PDCD2, PDCD4, PDE3B, PDE4A, PDE4B, PDE4DIP, PDE8A, PDHB, PDIA5, PDIA6, PDK1, PDK3, PDLIM7, PDS5B, PDZD2, PDZD4, PEA15, PEAR1, PEBP1, PECAM1,
PEDS1, PELI1, PER3, PEX11G, PEX19, PEX5, PFDN6, PFKM, PFKP, PFN2, PGAP1, PGAP4, PGAP6, PGLS, PGM5, PGP, PGRMC1, PGRMC2, PHACTR2, PHACTR4, PHF20L1, PHF21A, PHGDH, PHKG2, PHLDB2,
PHLPP2, PHOSPHO2, PI4KB, PIAS1, PIAS2, PIAS4, PICALM, PIGL, PIGX, PIK3AP1, PIK3C3, PIKFYVE, PINK1, PIP5K1B, PIR, PITPNA, PIWIL4, PJA1, PKD1P1, PKD2, PKIA, PLA2G12A, PLA2G15, PLA2G6, PLAG1,
PLAU, PLAUR, PLCB4, PLCD3, PLCL2, PLD1, PLEK, PLEKHA2, PLEKHA5, PLEKHA8, PLEKHG5, PLEKHM1, PLEKHO2, PLIN2, PLOD2, PLP2, PLS3, PLSCR1, PLSCR4, PLXDC2, PLXNA1, PLXNB2, PMAIP1, PMEPA1, PMS1,
PMS2P3, PNMA8A, PNN, PNPLA4, PNPLA8, POC1A, POGZ, POLA2, POLG, POLG2, POLR1A, POLR2C, POLR2D, POM121, POMGNT1, POMGNT2, PON2, POP4, PPARA, PPFIBP2, PPHLN1, PPIF, PPIL1, PPIL2, PPIP5K1,
PPM1H, PPM1J, PPP1CC, PPP1R12A, PPP1R2, PPP1R35, PPP1R9B, PPP2R1B, PPP2R3A, PPP2R5C, PPP3CB, PPP3CC, PPP4R3B, PPP6C, PPT1, PPWD1, PQBP1, PRAM1, PRCP, PRDM1, PRDM2, PRDM4, PRDX1, PRDX2, PRELID2,
PREPL, PRICKLE1, PRKAR1A, PRKAR2B, PRKCB, PRKCQ, PRKD1, PRKD2, PRKD3, PRKG2, PRKRA, PRKRIP1, PRMT2IP, PROKR2, PRORP, PROS1, PRPF38A, PRPF40A, PRPS1, PRR12, PRR13, PRR14, PRR15, PRR16, PRR5,
PRRC2B, PRRC2C, PRSS1, PRSS2, PRSS3, PRTFDC1, PRXL2A, PSAP, PSD4, PSMB2, PSMB7, PSMD11, PSME3, PSMG4, PSPC1, PSPN, PSRC1, PTAFR, PTAR1, PTBP1, PTBP3, PTCRA, PTEN, PTGER4, PTGIR,
PTGR3, PTGS1, PTK2, PTP4A1, PTP4A2, PTP4A3, PTPMT1, PTPN11, PTPN12, PTPN6, PTPRA, PTPRC, PTPRCAP, PTPRD, PTPRE, PTPRM, PURB, PXDN, PXYLP1, PYHIN1, PYM1, QSOX1, QSOX2, QTGAL, QTMAN,
R3HCC1, RAB10, RAB11FIP1, RAB12, RAB18, RAB1A, RAB20, RAB29, RAB2A, RAB31, RAB33A, RAB38, RAB3GAP1, RAB3IP, RAB40C, RAB4B, RAB5A, RAB8B, RAB9B, RABEP1, RABEP2, RABGAP1, RABGAP1L, RABIF, RABL3,
RAC1, RACK1, RAD1, RAD17, RAD21, RAD23B, RAD51C, RADX, RALA, RALGPS2, RAMAC, RANBP2, RANBP3, RAP1GAP2, RAPGEF2, RARA, RASA4, RASGRP1, RASGRP3, RASGRP4, RASSF2, RASSF7, RBAK, RBCK1, RBFOX2,
RBKS, RBM25, RBM26, RBM38, RBMS1, RBMX, RBPMS, RBSN, RC3H2, RCBTB2, RCE1, RCN1, REC8, REEP5, RELCH, RELT, RERE, RESF1, RETREG1, RETREG2, REXO2, RFC3, RFK, RGPD8, RGS14,
RGS2, RHEB, RHEX, RHOJ, RHOQ, RIC1, RIF1, RIGI, RIMKLB, RIMS4, RIN2, RIN3, RIOK3, RIPK1, RIPK2, RIPOR3, RIPPLY3, RIT1, RLIM, RLN2, RMC1, RMDN1, RMP64, RNASE4, RNASE6,
RNASET2, RNF126, RNF141, RNF150, RNF168, RNF169, RNF213, RNF24, RNF43, RNF44, RNF8, RNFT2, RNGTT, RNU7-1, RO60, ROBO1, ROPN1L, RPA4, RPAP2, RPL10L, RPL11, RPL13, RPL14, RPL15, RPL22,
RPL23AP32, RPL24, RPL3, RPL30, RPL31, RPL34, RPL35A, RPL35P8, RPL5, RPLP0, RPLP2, RPS10, RPS12, RPS14, RPS15A, RPS17, RPS20, RPS25, RPS27A, RPS28, RPS3, RPS3A, RPS4X, RPS6, RPS6KA1,
RPS9, RPUSD2, RRAGC, RRM1, RRP15, RRP1B, RRP7A, RSL24D1, RSPH1, RSRC1, RSRC2, RSU1, RTL6, RTL8C, RTN1, RTN4R, RUBCN, RUBCNL, RUFY1, RUNDC1, RUNX1, RUSC2, RUSF1, RWDD1, RXFP1,
RXRA, S100A10, S100A11, S100A4, S100A8, S1PR4, SAFB2, SALL2, SAMD13, SAMD4A, SAMD4B, SAP130, SAP30BP, SAP30L, SAR1A, SAR1B, SARM1, SARS1, SASH3, SAT1, SATB1, SBDS, SBF1, SBF2, SBNO1,
SC5D, SCAMP1, SCAPER, SCARB1, SCD, SCNM1, SCOC, SCPEP1, SCRN1, SDHA, SDHAF1, SDK2, SDR42E1, SEC22C, SEC24A, SEC61A1, SEC63, SELL, SELP, SELPLG, SEMA3A, SEMA4F, SENP3, SENP7, SEPHS1,
SEPSECS, SEPTIN6, SEPTIN7P2, SEPTIN8, SERF1A, SERPINB8, SERPINB9, SERPINE1, SERPINE2, SERPINI1, SERTAD2, SESN3, SETBP1, SETD3, SETDB1, SETDB2, SFI1, SFT2D1, SFT2D2, SFTPB, SFXN1, SFXN4, SFXN5, SGSH, SGSM3,
SH3BGRL2, SH3BGRL3, SH3BP1, SH3BP2, SH3BP4, SH3GL3, SH3TC2, SH3YL1, SHANK3, SHB, SHE, SHISA2, SHLD1, SHTN1, SIK1, SIK3, SIRAL1, SIRPA, SIRT5, SIRT6, SKAP1, SKAP2, SKIL, SKP1, SLA,
SLAIN1, SLAIN2, SLC11A2, SLC12A9, SLC16A1, SLC16A14, SLC16A5, SLC16A9, SLC17A9, SLC18B1, SLC1A5, SLC1A6, SLC23A2, SLC23A3, SLC24A1, SLC25A20, SLC25A21, SLC25A22, SLC25A25, SLC25A27, SLC25A28, SLC25A33, SLC25A45, SLC2A10, SLC2A6,
SLC30A1, SLC30A7, SLC30A9, SLC31A1, SLC33A1, SLC35A2, SLC35B2, SLC35G1, SLC35G6, SLC36A1, SLC37A3, SLC38A10, SLC38A12, SLC39A10, SLC39A13, SLC39A14, SLC39A8, SLC40A1, SLC44A5, SLC49A4, SLC4A8, SLC52A3, SLC60A1, SLC60A2, SLC66A2,
SLC71A1, SLC7A1, SLC7A6, SLC7A7, SLITRK5, SLU7, SMAD2, SMAD3, SMARCA1, SMARCA2, SMARCA4, SMARCA5, SMARCB1, SMARCE1, SMC1A, SMCHD1, SMIM10L2A, SMIM7, SMIM8, SMPD1, SMURF2, SMYD3, SNAP23, SNAPC3, SNAPC4,
SNHG8, SNORA16A, SNORA7A, SNORD116-21, SNORD35A, SNORD36A, SNORD58A, SNORD83B, SNRNP200, SNRNP70, SNRPD1, SNRPEP2, SNTB1, SNX1, SNX11, SNX19, SNX24, SNX4, SNX5, SNX7, SOCS2, SOCS5, SOS1, SOX4, SOX6,
SPACA9, SPAG16, SPART, SPECC1, SPI1, SPIB, SPIDR, SPINT2, SPIRE1, SPN, SPON1, SPON2, SPRED1, SPRING1, SPRN, SPRY1, SPTA1, SPTAN1, SPTBN1, SPTBN5, SPTLC2, SPTSSA, SQSTM1, SRA1, SREK1IP1,
SRF, SRGAP2, SRI, SRMP1, SRP9, SRRM2, SRSF10, SRSF3, SRSF6, SRSF8, SRSF9, SS18, SSB, SSBP2, SSH1, SSH2, SSH3, SSNA1, SSPN, SSU72, SSX2IP, ST13, ST18, ST3GAL2, ST3GAL6,
ST6GAL1, ST6GAL2, ST6GALNAC4, ST7, STAC, STAG3L4, STARD7, STARD9, STAT3, STAT5B, STAT6, STAU1, STEAP2, STIM2, STIMATE, STK10, STK16, STK17B, STK3, STK38, STK38L, STOM, STOX2, STRADA, STRBP,
STS, STX12, STX7, STXBP1, STYK1, STYX, STYXL2, SUCNR1, SUFU, SUGT1, SULT1A2, SULT1A4, SUMO3, SUN1, SUPT6H, SUSD1, SUSD2, SVIP, SWI5, SWT1, SYDE1, SYDE2, SYNCRIP, SYNGR1, SYNJ1,
SYNRG, SYPL1, SYS1, SYTL2, TAB1, TACC1, TADA2B, TAF1, TAF1B, TAF3, TAF4, TAF9B, TAFA2, TAL1, TANC1, TANGO2, TAOK2, TAOK3, TARBP1, TASL, TASOR2, TASP1, TBC1D12, TBC1D13, TBC1D14,
TBC1D15, TBC1D16, TBC1D2, TBC1D23, TBC1D31, TBC1D4, TBC1D7, TBCC, TBX19, TBXA2R, TC2N, TCEAL2, TCEAL4, TCEAL7, TCEAL9, TCF4, TCF7L2, TCFL5, TCHP, TCIRG1, TDG, TDRD3, TDRP, TEC, TEK,
TENT4B, TENT5A, TEPSIN, TERF1, TESK2, TEX2, TEX264, TEX35, TFB1M, TFDP2, TFEB, TFPT, TGFBRAP1, TGIF1, TGIF2, TGOLN2, THADA, THAP12, THAP6, THEM4, THOC1, THOC2, THOC3, THRA, THRB,
THSD7A, THUMPD3, TIA1, TICAM1, TIGAR, TIGD3, TIGD7, TIMM17A, TIMM17B, TIMP1, TIMP3, TIPE2, TJP2, TK2, TKFC, TLCD3A, TLCD5, TLE4, TLK1, TLK2, TLR2, TLR3, TM2D1, TM2D3, TMBIM1,
TMCC1, TMED2, TMED3, TMED5, TMED7, TMED8, TMEM125, TMEM127, TMEM129, TMEM14A, TMEM14C, TMEM150A, TMEM150C, TMEM156, TMEM161B, TMEM164, TMEM170A, TMEM175, TMEM18, TMEM184B, TMEM200A, TMEM204, TMEM217, TMEM237, TMEM243,
TMEM245, TMEM25, TMEM259, TMEM41B, TMEM45A, TMEM59, TMEM63A, TMEM64, TMEM69, TMEM70, TMEM80, TMEM87A, TMEM97, TMEM98, TMEM9B, TMF1, TMOD1, TMOD2, TMPO, TMPRSS13, TMSB10, TMSB15A, TMSB15B, TMTC1, TMTC2,
TMX1, TNFAIP3, TNFRSF10B, TNFRSF1A, TNFRSF21, TNFRSF25, TNFSF13, TNIP2, TNKS2, TNPO2, TNRC6A, TNRC6B, TNS1, TOP1MT, TOP2A, TOR1A, TOR2A, TOR4A, TP53I11, TPBG, TPCN2, TPD52, TPD52L1, TPI1, TPM4,
TPP1, TPR, TPRKB, TPSAB1, TRAF3, TRAF3IP3, TRAFD1, TRAM1, TRAPPC10, TRAPPC12, TRAPPC13, TRAPPC4, TRAPPC9, TRAT1, TREX1, TRGC2, TRGV3, TRH, TRIB1, TRIM21, TRIM24, TRIM33, TRIM34, TRIM35, TRIM38,
TRIM9, TRIO, TRIOBP, TRIP6, TRIR, TRMT10A, TRMT11, TRMT6, TRNAU1AP, TRO, TROAP, TRPC1, TRPM2, TRPM7, TRPS1, TSC22D1, TSC22D2, TSEN54, TSFM, TSLIG3A, TSPAN13, TSPAN14, TSPYL4, TSPYL5, TST,
TTBK1, TTC17, TTC28, TTC28-AS1, TTC3, TTC33, TTC39B, TTC39C, TTC7A, TTC8, TTL, TTLL13, TTLL5, TTYH2, TUBB6, TUFT1, TULP4, TUSC1, TUT7, TXNDC16, TXNDC17, TXNIP, TYROBP, UAP1, UBA7,
UBAP2L, UBASH3B, UBE2A, UBE2D2, UBE2D3, UBE2E2, UBE2H, UBE2I, UBE2J1, UBE2J2, UBE2K, UBE2N, UBE3A, UBE3B, UBFD1, UBTF, UBXN1, UBXN4, UBXN6, UCHL1, UCKL1, UCP2, UEVLD, UFM1, UGGT1,
ULK2, UNG, UNK, UPF1, UPF2, UPK3BL1, UPP1, UQCC6, UQCR11, UQCRB, URB2, UROD, USP3, USP36, USP4, USP42, USP48, USP6NL, USP9X, UTP23, UTP25, VAC14, VAMP1, VAMP3, VAMP4,
VAMP5, VAPB, VASH1, VAV1, VEGFA, VGLL4, VMA12, VMA21, VNN1, VPREB1, VPS13A, VPS13D, VPS26B, VPS26C, VPS37B, VPS53, VSIG10L, VTI1A, VWA5A, VWF, WARS2, WAS, WASF1, WASF3, WBP1L,
WBP4, WDFY1, WDFY2, WDFY4, WDHD1, WDR20, WDR26, WDR31, WDR33, WDR35, WDR36, WDR37, WDR41, WDR44, WDR48, WDR70, WDR74, WDTC1, WEE1, WIF1, WIPF1, WIPF2, WIPI2, WIZ, WT1,
WT1-AS, WTAP, XPO4, XPO5, XRCC4, YAF2, YES1, YIPF4, YIPF6, YKT6, YOD1, YTHDC1, YWHAE, YWHAH, YWHAZ, ZAP70, ZBTB14, ZBTB20, ZBTB21, ZBTB46, ZBTB7A, ZC2HC1A, ZC3H12C, ZC3H14, ZDHHC21,
ZDHHC3, ZDHHC5, ZDHHC7, ZEB2, ZER1, ZFAND1, ZFC3H1, ZFP41, ZFP62, ZFP90, ZFPL1, ZFTRAF1, ZHX2, ZIK1, ZIM2, ZMAT1, ZMAT3, ZMIZ1, ZMYND8, ZNF135, ZNF142, ZNF148, ZNF16, ZNF165, ZNF185,
ZNF204P, ZNF213, ZNF224, ZNF24, ZNF248, ZNF256, ZNF263, ZNF277, ZNF285, ZNF296, ZNF300, ZNF318, ZNF331, ZNF337, ZNF33A, ZNF33B, ZNF341, ZNF350, ZNF367, ZNF404, ZNF407, ZNF408, ZNF410, ZNF415, ZNF423,
ZNF426, ZNF44, ZNF441, ZNF444, ZNF451, ZNF462, ZNF483, ZNF503, ZNF510, ZNF518A, ZNF518B, ZNF521, ZNF524, ZNF530, ZNF542P, ZNF544, ZNF548, ZNF559, ZNF564, ZNF576, ZNF592, ZNF599, ZNF609, ZNF614, ZNF655,
ZNF662, ZNF664, ZNF677, ZNF678, ZNF696, ZNF721, ZNF740, ZNF75D, ZNF800, ZNF83, ZNF862, ZNF91, ZNF93, ZNRF1, ZNRF3, ZSCAN22, ZSWIM3, ZSWIM7, ZSWIM8, ZXDC, ZZEF1
